Organism: Homo sapiens
Source: Harmonizome dataset HumanCyc Pathways
Set type: pathway
Association: protein-pathway associations from curated pathways
Measurement: association by literature curation

Genes (39):
ADSL, ADSS1, ADSS2, AK1, AK2, AK3, AK5, AK7, AK8, ATIC, ATP5F1A, ATP5F1B, ATP5F1C, ATP5F1D, ATP5F1E, ATP5ME, ATP5MF, ATP5MG, ATP5MGL, ATP5PB, ATP5PD, DMAC2L, GART, GMPS, GUK1,
IMPDH1, IMPDH2, NME1, NME3, NME4, NME5, NME6, NME7, PAICS, PFAS, PPAT, RRM1, RRM2, RRM2B

Set: purine nucleotides de novo biosynthesis
Link: http://humancyc.org/HUMAN/NEW-IMAGE?type=PATHWAY&object=PWY-841
